Organism: Homo sapiens
Source: Harmonizome dataset HPO Gene-Disease Associations
Set type: phenotype
Association: gene-phenotype associations by mapping disease genes to disease phenotypes
Measurement: association by data aggregation

Genes (20):
- ALX1 (ALX homeobox 1)
- APOE (apolipoprotein E)
- AR (androgen receptor)
- BRAF (B-Raf proto-oncogene, serine/threonine kinase)
- EDA (ectodysplasin A)
- FRAS1 (Fraser extracellular matrix complex subunit 1)
- FREM2 (FRAS1 related extracellular matrix 2)
- GJB2 (gap junction protein beta 2)
- GJB6 (gap junction protein beta 6)
- GRIP1 (glutamate receptor interacting protein 1)
- KRAS (KRas proto-oncogene, GTPase)
- KRT85 (keratin 85)
- MBTPS2 (membrane bound transcription factor peptidase, site 2)
- PHGDH (phosphoglycerate dehydrogenase)
- RIPK4 (receptor interacting serine/threonine kinase 4)
- SNRPE (small nuclear ribonucleoprotein polypeptide E)
- SOX18 (SRY-box transcription factor 18)
- TP63 (tumor protein p63)
- TWIST2 (twist family bHLH transcription factor 2)
- ZBTB20 (zinc finger and BTB domain containing 20)

Gene list: absent hair
Link: http://compbio.charite.de/hpoweb/showterm?id=HP:0002298
